Organism: Rattus norvegicus
Source: Alliance of Genome Resources disease annotations
Evidence codes: IDA direct assay; IEA electronic annotation

Associated genes (3):
- Hmgcr (3-hydroxy-3-methylglutaryl-CoA reductase): implicated, IDA PMID:16140414
- Abcc2 (ATP binding cassette subfamily C member 2): implicated via orthology, IEA based on ABCC2 (Hsa)
- Cyp2e1 (cytochrome P450, family 2, subfamily e, polypeptide 1): implicated, IDA PMID:23619520

Disease: drug-induced hepatitis
Liver disease lasting six months or more, caused by an adverse drug effect. The adverse effect may result from a direct toxic effect of a drug or metabolite, or an idiosyncratic response to a drug or metabolite.
Identifier: DOID:2044
Synonyms: chronic hepatitis, drug-induced; chronic hepatitis, drug-related; Drug-Induced Hepatitides; Drug-Induced Liver Injury, Chronic
Parent terms: is a Chemical and Drug Induced Liver Injury; is a Chronic Hepatitis
